Organism: Bos taurus
Source: Gene Ontology annotations
Aspect: biological process
Evidence codes: IEA electronic annotation; ISS sequence or structural similarity

Genes annotated directly (2):
- PDCD5 (programmed cell death 5): involved in, ISS; IEA
- RPL11 (ribosomal protein L11): involved in, ISS

Genes annotated directly: involved in, IEA (10):
- CDK5RAP3 (CDK5 regulatory subunit associated protein 3)
- CHD5 (chromodomain helicase DNA binding protein 5)
- DVL2 (dishevelled segment polarity protein 2)
- HEXIM1 (HEXIM P-TEFb complex subunit 1)
- KAT5 (lysine acetyltransferase 5)
- PML (PML nuclear body scaffold)
- RPL23 (ribosomal protein L23)
- RPL37 (ribosomal protein L37)
- RPS15 (ribosomal protein S15)
- SMARCA4 (SWI/SNF related, matrix associated, actin dependent regulator of chromatin, subfamily a, member 4)

Further genes annotated to more specific terms (13):
- ANKRD1 (ankyrin repeat domain 1)
- ATR (ATR serine/threonine kinase)
- DDX5 (DEAD-box helicase 5)
- EEF1E1 (eukaryotic translation elongation factor 1 epsilon 1)
- ING4 (inhibitor of growth family member 4)
- MYC (MYC proto-oncogene, bHLH transcription factor)
- PLA2R1 (phospholipase A2 receptor 1)
- PMAIP1 (phorbol-12-myristate-13-acetate-induced protein 1)
- SPRED1 (sprouty related EVH1 domain containing 1)
- SPRED2 (sprouty related EVH1 domain containing 2)
- TP53BP1 (tumor protein p53 binding protein 1)
- ZNF385A (zinc finger protein 385A)
- ZNHIT1 (zinc finger HIT-type containing 1)

GO term: positive regulation of signal transduction by p53 class mediator
Any process that activates or increases the frequency, rate or extent of signal transduction by p53 class mediator.
Identifier: GO:1901798
Synonyms: up regulation of signal transduction by p53 class mediator; up-regulation of signal transduction by p53 class mediator; upregulation of signal transduction by p53 class mediator
Parent terms: is a regulation of signal transduction by p53 class mediator; is a positive regulation of intracellular signal transduction
Regulates: positively regulates signal transduction by p53 class mediator
Child terms with annotated genes: positive regulation of DNA damage response, signal transduction by p53 class mediator (11); positive regulation of intrinsic apoptotic signaling pathway by p53 class mediator (3)
